Somatotrophinoma, Familial
Homo sapiens, Harmonizome dataset DisGeNET Gene-Disease Associations

Link: https://www.disgenet.org/browser/0/1/0/C3489630
Set type: disease
Association: gene-disease associations curated from genetic association studies
Measurement: genetic association by data aggregation from genome-wide association and other genetic association studies

Genes (18):
- ETV6 (ETS variant transcription factor 6)
- CXCL16 (C-X-C motif chemokine ligand 16)
- GNAS (GNAS complex locus)
- BRAF (B-Raf proto-oncogene, serine/threonine kinase)
- CXCL10 (C-X-C motif chemokine ligand 10)
- NTRK3 (neurotrophic receptor tyrosine kinase 3)
- CDKN1B (cyclin dependent kinase inhibitor 1B)
- NTF3 (neurotrophin 3)
- PITX1 (paired like homeodomain 1)
- CTAG1B (cancer/testis antigen 1B)
- CTAG1A (cancer/testis antigen 1A)
- PRL (prolactin)
- MEN1 (menin 1)
- GPR101 (G protein-coupled receptor 101)
- CTAG2 (cancer/testis antigen 2)
- GH1 (growth hormone 1)
- CD28 (CD28 molecule)
- AIP (AHR interacting HSP90 co-chaperone)
